Organism: Mus musculus
Source: Enrichr library MGI Mammalian Phenotype 2017
Set type: genes associated with a phenotype

Genes (20):
- Ciita (class II transactivator)
- Rac2 (Rac family small GTPase 2)
- Lyn (Lyn proto-oncogene, Src family tyrosine kinase)
- Malt1 (MALT1 paracaspase)
- Cd4 (CD4 antigen)
- Rorc (RAR-related orphan receptor gamma)
- Slfn2 (schlafen 2)
- Nfkb1 (nuclear factor of kappa light polypeptide gene enhancer in B cells 1, p105)
- Traf3 (TNF receptor-associated factor 3)
- Themis (thymocyte selection associated)
- Zap70 (zeta-chain (TCR) associated protein kinase)
- Fasl (Fas ligand)
- Prkcb (protein kinase C, beta)
- Dock8 (dedicator of cytokinesis 8)
- Cd40 (CD40 antigen)
- Tnfsf13b (tumor necrosis factor (ligand) superfamily, member 13b)
- Zeb1 (zinc finger E-box binding homeobox 1)
- Jak3 (Janus kinase 3)
- Pax5 (paired box 5)
- Prkdc (protein kinase, DNA activated, catalytic polypeptide)

Gene list: MP:0020154 impaired humoral immune response
